Gene list: hsa-miR-378
Species: Homo sapiens
Database: Harmonizome dataset TargetScan Predicted Conserved microRNA Targets
Description: microRNA 378a. microRNAs (miRNAs) are short (20-24 nt) non-coding RNAs that are involved in post-transcriptional regulation of gene expression in multicellular organisms by affecting both the stability and translation of mRNAs. miRNAs are transcribed by RNA polymerase II as part of capped and polyadenylated primary transcripts (pri-miRNAs) that can be either protein-coding or non-coding. The primary transcript is cleaved by the Drosha ribonuclease III enzyme to produce an approximately 70-nt stem-loop precursor miRNA (pre-miRNA), which is further cleaved by the cytoplasmic Dicer ribonuclease to generate the mature miRNA and antisense miRNA star (miRNA*) products. The mature miRNA is incorporated into a RNA-induced silencing complex (RISC), which recognizes target mRNAs through imperfect base pairing with the miRNA and most commonly results in translational inhibition or destabilization of the target mRNA. The RefSeq represents the predicted microRNA stem-loop. [provided by RefSeq, Sep 2009] (NCBI Entrez Gene Database, 494327)
Link: http://www.targetscan.org/cgi-bin/targetscan/vert_70/targetscan.cgi?mirg=hsa-miR-378
Set type: microRNA
Association: target gene-microRNA associations predicted using conserved miRNA seed sequences
Measurement: association by computational motif search

Genes (190):
TOB2, TSPAN17, CSTPP1, METTL4, PDIA4, KPNA6, PLEKHG2, CEP44, NHSL3, RRP1B, SULF1, SSH2, CHIT1, SBDS, KCNIP2, ANGPT4, TENT4B, GOLT1A, MAPK1, SOX7, EIF4G3, CBL, DCX, DACT1, HSPA12A,
SPEG, BMP2, GSDMC, CD226, NEUROD1, IPO9, NPAS4, SLC39A9, KCND1, SFT2D3, CACNA2D4, FOXG1, MED19, OTUB2, MAPK1IP1L, PLAGL2, RBMS1, IQSEC2, LBX2, ARRDC2, CDC40, XPNPEP3, ZNF652, TBL1XR1, QSER1,
MAFG, ZNF71, CD3G, SRSF10, PAX8, PAPOLA, PDIK1L, TLK2, ZDHHC9, DLAT, SPEM2, HDAC4, SH3TC2, DYRK1A, LENG9, RIT1, TOLLIP, FKBP5, MED12L, TRAF3, GRSF1, SLC38A1, PSMA5, ATG12, VAT1L,
PAPOLG, TMCO1, PHC3, CRLF3, PAPPA, SOX6, SPOPL, ADD2, RALGAPB, PARVA, MRTFB, PRELID2, SAR1A, ZNF805, NFRKB, EFNA5, SEC63, H3-3B, SLC2A1, PDE1B, UBE2W, MREG, GPM6B, RORA, RASGRF1,
COQ10B, DDX3X, SLC30A8, CAMKK2, PSD3, ZNF182, WDR37, XPO5, ENAH, TRIL, DCAF12, FZD5, SUFU, KSR1, SYT12, RNF144B, GLS, CBX5, SRSF3, NFX1, RBMS3, SHANK3, SEMA4D, FRMPD4, MPHOSPH8,
TMEM129, IGDCC3, FBXL20, VAT1, PRR29, NSFL1C, DUSP8, MNT, REST, ZNF507, HAPSTR1, KLHL5, SCN5A, FAM234B, CREBRF, ABR, SLC26A9, WNT10A, C6orf89, RIMS4, JADE2, CUEDC1, KLF15, NODAL, IGF1,
GRB2, TBX6, LSM8, BMP8B, CSRNP3, RBM14, KMT5A, ANKRD52, PURB, C1orf21, IGF1R, CALN1, PAG1, ALPK3, BRD3, EPG5, FBXO33, CSNK1G1, BCL2L2, NXPE3, MEF2D, MOCS1, RNF41, NUFIP2, GNAT1,
OTUD7B, PIK3R3, VANGL1, TANC2, RANBP10, AAK1, MTF1, TFCP2L1, SARM1, LPP, DBT, ELFN2, LDLRAD2, SPIN3, GIPC3
